Fibroblasts, Colon
Homo sapiens, singleCellBase

Subtypes: Fibroblasts lamina propria; Inflammatory fibroblasts
Papers: Mucosal Profiling of Pediatric-Onset Colitis and IBD Reveals Common Pathogenics and Therapeutic Pathways | Systematic comparative analysis of single-nucleotide variant detection methods from single-cell RNA sequencing data | Distinct microbial and immune niches of the Human colon
Tissue: Colon

Markers, PMID 31730855 (38):
- AGT (angiotensinogen)
- APLP2 (amyloid beta precursor like protein 2)
- ATP1B1 (ATPase Na+/K+ transporting subunit beta 1)
- BMP2 (bone morphogenetic protein 2)
- CHST11 (carbohydrate sulfotransferase 11)
- CNTFR (ciliary neurotrophic factor receptor)
- COL4A5 (collagen type IV alpha 5 chain)
- COL4A6 (collagen type IV alpha 6 chain)
- CPM (carboxypeptidase M)
- CXCR4 (C-X-C motif chemokine receptor 4)
- DDHD1 (DDHD domain containing 1)
- DMKN (dermokine)
- EDNRB (endothelin receptor type B)
- ENHO (energy homeostasis associated)
- F3 (coagulation factor III, tissue factor)
- FRZB (frizzled related protein)
- GLP2R (glucagon like peptide 2 receptor)
- HSD17B2 (hydroxysteroid 17-beta dehydrogenase 2)
- IGFBP3 (insulin like growth factor binding protein 3)
- INSC (INSC spindle orientation adaptor protein)
- LRP4 (LDL receptor related protein 4)
- MAP1B (microtubule associated protein 1B)
- NRG1 (neuregulin 1)
- NSG1 (neuronal vesicle trafficking associated 1)
- PCSK6 (proprotein convertase subtilisin/kexin type 6)
- PDGFD (platelet derived growth factor D)
- PDGFRA (platelet derived growth factor receptor alpha)
- PLAT (plasminogen activator, tissue type)
- POSTN (periostin)
- PTGDR2 (prostaglandin D2 receptor 2)
- REEP2 (receptor accessory protein 2)
- S
- SCUBE2 (signal peptide, CUB domain and EGF like domain containing 2)
- SEMA4D (semaphorin 4D)
- SNTB1 (syntrophin beta 1)
- SOX6 (SRY-box transcription factor 6)
- TRPA1 (transient receptor potential cation channel subfamily A member 1)
- VSTM2A (V-set and transmembrane domain containing 2A)

Markers, PMID 31730855 (37):
- ABCA8 (ATP binding cassette subfamily A member 8)
- ADAMDEC1 (ADAM like decysin 1)
- APOE (apolipoprotein E)
- BLOC1S3 (biogenesis of lysosomal organelles complex 1 subunit 3)
- CCL8 (C-C motif chemokine ligand 8)
- CFD (complement factor D)
- COL3A1 (collagen type III alpha 1 chain)
- CTSC (cathepsin C)
- RPL10 (ribosomal protein L10)
- RPL13 (ribosomal protein L13)
- RPL18A (ribosomal protein L18a)
- RPL28 (ribosomal protein L28)
- RPL29 (ribosomal protein L29)
- RPL30 (ribosomal protein L30)
- RPL32 (ribosomal protein L32)
- RPL34 (ribosomal protein L34)
- RPL35A (ribosomal protein L35a)
- RPL36 (ribosomal protein L36)
- RPL37 (ribosomal protein L37)
- RPL39 (ribosomal protein L39)
- RPL41 (ribosomal protein L41)
- RPLP0 (ribosomal protein lateral stalk subunit P0)
- RPLP1 (ribosomal protein lateral stalk subunit P1)
- RPLP2 (ribosomal protein lateral stalk subunit P2)
- RPS12 (ribosomal protein S12)
- RPS13 (ribosomal protein S13)
- RPS15 (ribosomal protein S15)
- RPS15A (ribosomal protein S15a)
- RPS18 (ribosomal protein S18)
- RPS19 (ribosomal protein S19)
- RPS27 (ribosomal protein S27)
- RPS28 (ribosomal protein S28)
- RPS29 (ribosomal protein S29)
- RPS7 (ribosomal protein S7)
- RPS8 (ribosomal protein S8)
- SCARA5 (scavenger receptor class A member 5)
- STMN2 (stathmin 2)

Markers, PMID 31730855 (37):
GP1BA MGP GPC6 SERPINF1 ABCA10 ZFP36L2 ADH1B COL14A1 RGMA SORCS1 IGF1 TNFSF13B PRELP GUCY1A1 CFH PTGDS CCL21 C1S FBLN1 SLCO2B1 C7 OGN ABI3BP CCL19 CCDC80
EFEMP1 FN1 CCL11 C3 COL6A5 GREM1 CP THBS1 ADAMTSL1 CXCL12 NFASC RBP5

Markers, PMID 31730855 (38):
ATF3, BDKRB1, BTG2, CCL2, CCNL1, CDKN1A, CEBPB, CSRNP1, CXCL1, DNAJB1, DUSP1, FOS, FOSB, GEM, ICAM1, IER3, IRF1, IRF8, JUN, JUNB, KLF10, MAFF, MCL1, MIR22HG, MMP19,
MYC, NAMPT, NFKBIA, NFKBIZ, PLAUR, PN, PPP1R15A, SERTAD1, SFRP1, SOCS3, SOD2, TFPI2, ZFP36

Markers, PMID 31730855 (36):
- HMOX1 (heme oxygenase 1)
- TREM1 (triggering receptor expressed on myeloid cells 1)
- FAP (fibroblast activation protein alpha)
- SLC16A3 (solute carrier family 16 member 3)
- MMP10 (matrix metallopeptidase 10)
- HAS1 (hyaluronan synthase 1)
- CTHRC1 (collagen triple helix repeat containing 1)
- GAS1 (growth arrest specific 1)
- CSF3 (colony stimulating factor 3)
- SBSN (suprabasin)
- CXCL5 (C-X-C motif chemokine ligand 5)
- IL7R (interleukin 7 receptor)
- UCN2 (urocortin 2)
- IL11 (interleukin 11)
- COL7A1 (collagen type VII alpha 1 chain)
- PRRX1 (paired related homeobox 1)
- ASPHD1 (aspartate beta-hydroxylase domain containing 1)
- MMP9 (matrix metallopeptidase 9)
- INHBA (inhibin subunit beta A)
- CHI3L1 (chitinase 3 like 1)
- IL24 (interleukin 24)
- POPDC3 (popeye domain cAMP effector 3)
- COXFA4L3 (cytochrome c oxidase associated subunit FA4L3)
- THBS2 (thrombospondin 2)
- WNT2 (Wnt family member 2)
- TNFRSF11B (TNF receptor superfamily member 11b)
- MMP3 (matrix metallopeptidase 3)
- SLC1A3 (solute carrier family 1 member 3)
- PTPRN (protein tyrosine phosphatase receptor type N)
- MMP1 (matrix metallopeptidase 1)
- CA12 (carbonic anhydrase 12)
- ADAM12 (ADAM metallopeptidase domain 12)
- P4HA3 (prolyl 4-hydroxylase subunit alpha 3)
- NR1D1 (nuclear receptor subfamily 1 group D member 1)
- TNFRSF21 (TNF receptor superfamily member 21)
- SPHK1 (sphingosine kinase 1)

Markers, PMID 31730855 (36):
ADAM12, ASPHD1, CA12, CHI3L1, COL7A1, COXFA4L3, CSF3, CTHRC1, CXCL5, FAP, GAS1, HAS1, HMOX1, IL11, IL24, IL7R, INHBA, MMP1, MMP10, MMP3, MMP9, NR1D1, P4HA3, POPDC3, PRRX1,
PTPRN, SBSN, SLC16A3, SLC1A3, SPHK1, THBS2, TNFRSF11B, TNFRSF21, TREM1, UCN2, WNT2

Markers, PMID 31744515 (3):
- ACTA2 (actin alpha 2, smooth muscle)
- COL1A2 (collagen type I alpha 2 chain)
- ENG (endoglin)

Markers, PMID 32066951 (1):
COL1A1
